microRNA set: NONHSAG050954
Species: Homo sapiens
Database: miEAA, NPInter mature

microRNAs (6):
hsa-miR-10a-3p hsa-miR-10b-3p hsa-miR-125a-3p hsa-miR-125b-5p hsa-miR-331-3p hsa-miR-4319
